Organism: Homo sapiens
Source: DisGeNET, all sources
Class: Disease or Syndrome

Score 0.3 or more (8):
FLT3, HOXB9, KMT2A, NPM1, NUP98, RB1, TP53, DDX41

Disease: Acute myeloid leukemia FAB-M6
UMLS: C2930976
